# vasculogenesis

Organism: Mus musculus
Source: Gene Ontology annotations
Aspect: biological process
Evidence codes: IBA biological aspect of ancestor; IDA direct assay; IEA electronic annotation; IEP expression pattern; IGI genetic interaction; IMP mutant phenotype; ISO sequence orthology; ISS sequence or structural similarity; TAS traceable author statement

The differentiation of endothelial cells from progenitor cells during blood vessel development, and the de novo formation of blood vessels and tubes.

Genes annotated directly (78):
- Amot (angiomotin): acts upstream of or within, IMP PMID:12902404
- Heg1 (heart development protein with EGF-like domains 1): acts upstream of or within, IGI with Ccm2 PMID:19151727
- Itgav (integrin alpha V): involved in, IEA
- Foxm1 (forkhead box M1): acts upstream of or within, IMP (occurs in left lung vascular element) PMID:15817462; IMP (occurs in right lung vascular element) PMID:15817462
- Ptprj (protein tyrosine phosphatase receptor type J): acts upstream of or within, IMP PMID:12588999
- Setd2 (SET domain containing 2): acts upstream of or within, IMP PMID:20133625
- Has2 (hyaluronan synthase 2): involved in, IMP PMID:10930438
- Cited2 (Cbp/p300-interacting transactivator, with Glu/Asp-rich carboxy-terminal domain, 2): acts upstream of or within, IMP (occurs in extraembryonic component) PMID:16579983; IMP (occurs in placenta) PMID:16579983
- Tiparp (TCDD-inducible poly(ADP-ribose) polymerase): acts upstream of or within, IMP PMID:17143286
- Gjc1 (gap junction protein, gamma 1): acts upstream of or within, IMP PMID:10976050
- Fbxw7 (F-box and WD-40 domain protein 7): acts upstream of or within, IMP PMID:21503901
- Tie1 (tyrosine kinase with immunoglobulin-like and EGF-like domains 1): involved in, ISO; IEA
- Smarca4 (SWI/SNF related, matrix associated, actin dependent regulator of chromatin, subfamily a, member 4): acts upstream of or within, IMP (occurs in extraembryonic vascular system) PMID:18267097
- Hoxa13 (homeobox A13): acts upstream of or within, IMP PMID:18483557
- Ramp2 (receptor (calcitonin) activity modifying protein 2): involved in, ISO
- Cited1 (Cbp/p300-interacting transactivator with Glu/Asp-rich carboxy-terminal domain 1): acts upstream of or within, IMP PMID:14673158
- Epha2 (Eph receptor A2): acts upstream of or within, IMP PMID:11287184
- Foxf1 (forkhead box F1): acts upstream of or within, IMP PMID:11124112; IMP PMID:11437453; IMP PMID:17881493
- Ptk2 (PTK2 protein tyrosine kinase 2): acts upstream of or within, IMP PMID:15967814
- Qki (quaking, KH domain containing RNA binding): acts upstream of or within, IMP PMID:11892011
- Wars2 (tryptophanyl tRNA synthetase 2 (mitochondrial)): acts upstream of or within, IDA PMID:16639024
- T (brachyury, T-box transcription factor T): acts upstream of or within, IMP (occurs in allantois) PMID:16835439
- Tgfbr3 (transforming growth factor, beta receptor III): acts upstream of or within, IMP (occurs in palatal shelf) PMID:25382630
- Hey2 (hairy/enhancer-of-split related with YRPW motif 2): acts upstream of or within, IGI with Hey1 (occurs in extraembryonic arterial system; results in acquisition of features of blood vessel endothelial cell) PMID:15107403
- Cav1 (caveolin 1, caveolae protein): acts upstream of or within, IMP (occurs in leg blood vessel) PMID:16601228
- Hey1 (hairy/enhancer-of-split related with YRPW motif 1): acts upstream of or within, IGI with Hey2 (occurs in extraembryonic arterial system; results in acquisition of features of blood vessel endothelial cell) PMID:15107403
- Nrp1 (neuropilin 1): involved in, IBA
- Zfpm2 (zinc finger protein, multitype 2): acts upstream of or within, IDA PMID:10892744; IMP (occurs in left atrium auricular region cardiac muscle) PMID:16103912
- Cfc1 (cryptic, EGF-CFC family member 1): involved in, IBA
- Sox18 (SRY (sex determining region Y)-box 18): acts upstream of or within, IGI with Sox17 PMID:16895970 | involved in, IBA
- Zmiz1 (zinc finger, MIZ-type containing 1): acts upstream of or within, IMP PMID:17967885
- Glmn (glomulin, FKBP associated protein): involved in, ISS; IBA; IEA; ISO
- Ctnnb1 (catenin beta 1): acts upstream of or within, IMP PMID:18231602
- Fzd4 (frizzled class receptor 4): acts upstream of or within, IMP (occurs in ovary) PMID:16093361
- Abcg2 (ATP binding cassette subfamily G member 2 (Junior blood group)): acts upstream of or within, IDA PMID:24727496; IMP PMID:24727496
- Apela (apelin receptor early endogenous ligand): involved in, IMP PMID:28663440; IMP PMID:28854362
- Hhex (hematopoietically expressed homeobox): acts upstream of or within, IMP PMID:12791650; IMP PMID:15728128
- Gdf2 (growth differentiation factor 2): involved in, IDA PMID:20406889
- Itgb8 (integrin beta 8): involved in, ISS; IEA; ISO
- Kdr (kinase insert domain protein receptor): acts upstream of or within, IMP (occurs in arterial system; results in acquisition of features of blood vessel endothelial cell) PMID:15644447; IMP (occurs in venous system; results in acquisition of features of blood vessel endothelial cell) PMID:15644447 | involved in, IMP PMID:7596435
- Ackr3 (atypical chemokine receptor 3): involved in, IEA
- Ccm2 (cerebral cavernous malformation 2): acts upstream of or within, IGI with Heg1 PMID:19151727 | involved in, IBA; IEA; ISO
- Wt1 (WT1 transcription factor): acts upstream of or within, IMP (occurs in heart) PMID:16264195; IMP (occurs in arterial system) PMID:16264195; IMP (occurs in venous system) PMID:16264195
- Tek (TEK receptor tyrosine kinase): involved in, IMP PMID:7958865
- Nkx2-5 (NK2 homeobox 5): acts upstream of or within, IMP PMID:10021345
- Sgpl1 (sphingosine phosphate lyase 1): acts upstream of or within, IMP PMID:17143286
- Aplnr (apelin receptor): involved in, IMP PMID:28663440
- Paxip1 (PAX interacting (with transcription-activation domain) protein 1): involved in, IMP PMID:18710940
- Zfp950 (zinc finger protein 950): acts upstream of or within, IMP PMID:17143286
- Hdac7 (histone deacetylase 7): acts upstream of or within, IMP (occurs in cardiovascular system) PMID:16873063
- Zfp36l1 (zinc finger protein 36, C3H type-like 1): acts upstream of or within, IMP PMID:17013884
- Pitx2 (paired-like homeodomain transcription factor 2): acts upstream of or within, IMP PMID:18231602
- Rasip1 (Ras interacting protein 1): involved in, IMP PMID:21396893
- Tgfb1 (transforming growth factor, beta 1): involved in, IMP PMID:7600998
- Yap1 (yes-associated protein 1): acts upstream of or within, IMP (occurs in extraembryonic vascular system) PMID:16354681
- Cul7 (cullin 7): involved in, IMP PMID:12904573
- Myo1e (myosin IE): acts upstream of or within, IMP PMID:17143286
- Sox17 (SRY (sex determining region Y)-box 17): acts upstream of or within, IGI with Sox18 PMID:16895970 | involved in, IBA
- Tgfbr2 (transforming growth factor, beta receptor II): involved in, IMP PMID:12975342; IEA
- Junb (jun B proto-oncogene, AP-1 transcription factor subunit): acts upstream of or within, IMP (occurs in extraembryonic vascular system) PMID:10022836
- Tnni3 (troponin I, cardiac 3): acts upstream of or within, IDA PMID:15611140
- Eng (endoglin): acts upstream of or within, IMP PMID:10562296 | involved in, IMP PMID:10348742; IBA; IEA; ISO
- Tmem100 (transmembrane protein 100): acts upstream of or within, IMP PMID:22783020
- Enpp1 (ectonucleotide pyrophosphatase/phosphodiesterase 1): involved in, IMP (occurs in compact bone) PMID:25260930
- Egfl7 (EGF-like domain 7): involved in, IEP PMID:15162510; IBA
- Brpf1 (bromodomain and PHD finger containing, 1): acts upstream of or within, IMP PMID:27528195
- Egfl8 (EGF-like domain 8): involved in, IBA
- Capsl (calcyphosine-like): acts upstream of or within, IMP (occurs in retina) PMID:39264149
- Myocd (myocardin): acts upstream of or within, IMP (occurs in cardiovascular system; results in acquisition of features of smooth muscle cell) PMID:12867591
- Adm (adrenomedullin): involved in, IEA; ISO
- Myo18b (myosin XVIIIb): acts upstream of or within, IMP (occurs in heart) PMID:18761673
- Angpt1 (angiopoietin 1): involved in, TAS PMID:20299672
- Ntrk2 (neurotrophic tyrosine kinase, receptor, type 2): acts upstream of or within, IMP (occurs in heart) PMID:16264195; IMP (occurs in arterial system) PMID:16264195; IMP (occurs in venous system) PMID:16264195
- Shh (sonic hedgehog signaling molecule): acts upstream of or within, IDA PMID:15294868
- Npr2 (natriuretic peptide receptor 2): involved in, IMP PMID:32394795
- Tead2 (TEA domain family member 2): acts upstream of or within, IGI with Tead1 (occurs in extraembryonic vascular system) PMID:18332127; IGI with Yap1 (occurs in extraembryonic vascular system) PMID:18332127
- Smo (smoothened, frizzled class receptor): acts upstream of or within, IMP (occurs in cardiovascular system) PMID:15294868; IMP PMID:17881493
- Cripto (cripto, EGF-CFC family member): acts upstream of or within, IMP (occurs in yolk sac) PMID:9876177 | involved in, IBA

Further genes annotated to more specific terms (15):
- Epo (erythropoietin)
- Epor (erythropoietin receptor)
- Fgf1 (fibroblast growth factor 1)
- Fgf9 (fibroblast growth factor 9)
- Fgfr1 (fibroblast growth factor receptor 1)
- Fgfr2 (fibroblast growth factor receptor 2)
- Gata4 (GATA binding protein 4)
- Notch1 (notch 1)
- Pbrm1 (polybromo 1)
- Pdgfrb (platelet derived growth factor receptor, beta polypeptide)
- Prok2 (prokineticin 2)
- Rtn4 (reticulon 4)
- Spred1 (sprouty protein with EVH-1 domain 1, related sequence)
- Wnt7a (WNT family member 7A)
- Wnt7b (WNT family member 7B)

Identifier: GO:0001570
Synonyms: vascular morphogenesis
Parent terms: is a cell differentiation; part of blood vessel morphogenesis
Child terms with annotated genes: central nervous system vasculogenesis (5); cell migration involved in vasculogenesis (4); vasculogenesis involved in coronary vascular morphogenesis (16)
